Gene list: GOBP_DEVELOPMENT_OF_PRIMARY_SEXUAL_CHARACTERISTICS
Species: Mus musculus
Database: MSigDB 2026.2.Mm, GO biological process
Description: development of primary sexual characteristics
Exact source: GO:0045137

Members (296):
Sema3a, Bmpr1b, Ubb, Pla2g4a, Il1a, Ybx3, Cbx2, Sox3, Rnase10, Adam26a, Brca2, Kit, Insl6, Eif2b4, Trp63, Stat5b, Adam1b, Adam26b, Adam29, Lhx9, Runx1, Gja1, Nup210l, Slit3, Kif18a,
Gdf9, Hyal3, Umodl1, Col9a3, Adcyap1, Rhobtb3, Zfp830, Kdm5a, Fanca, Ace, Adam1a, Abcb1a, Kitl, Vegfa, Eif2b2, Tcf21, Ren1, Fer, Adam34l, Pdgfra, Rac1, Spata2, Amhr2, Ccno, Bok,
Itgav, Nupr1, Csmd1, Nppc, Esr2, Wdr19, Osr1, Dnaaf11, Fgf7, Rec8, Rab13, Irx5, Fance, Cited2, Atm, Bax, Grk2, Bcl2l2, Adam21, Fshb, Inhba, Angpt1, Hsd17b4, Sgpl1, Nr5a2,
Adam3, Rdh10, Arrb2, Sox8, Arrb1, Phb1, Serpine1, Fzd4, Prdx4, Akap9, Spo11, Scaper, Lhb, Afp, Gata4, Gm17266, Fshr, Gmnc, Wdr48, Ahsg, Flna, Hoxa11, Icam1, Adam6b, Tfap2c,
Sprr2d, Dmrta1, Dnaaf3, Hoxa9, Ccdc182, Tsx, Ermp1, Tbc1d20, Nos3, Akap8, Pcyt1b, Fndc3a, Sgms1, Adam25, Ptx3, Adam20, Msh4, Fgf8, Wnt5a, Abcb1b, Eif2s2, Star, Nefh, Sox9, Dhx37,
Ahr, Ing2, Hmgb2, Tmf1, Lhcgr, Adam39, Gpr149, Pde4d, Tgfb2, Ptger4, Patz1, Nhlh2, Tlr9, Mettl13, Hoxa10, Adam24, Zp3, Dach1, Tgfbr1, Aspm, Atn1, Srd5a1, Schip1, Prps1, Foxl2,
Tex19.2, Nrip1, Ctsl, Taf4, Nr0b1, Casp2, Ereg, Cd2ap, Bik, Hesx1, Dmrt1, Msh2, Ctnna1, Ntrk1, Six3, Axdnd1, Arid5b, Casp3, Smad4, Lhfpl2, Srd5a2, Nanog, Gata3, Ar, Slit2,
Insl3, Dhh, Lhx8, Inhbb, Foxc1, Cst3, Ercc1, Spink2, Gas2, Mfn2, Rbp4, Kdr, Sry, Mcidas, Rxfp2, Gnrh1, Adam5, Retn, Lrp2, Sirt1, Dach2, Klhl10, Npr2, Ptprn, Mmp2,
Gfra1, Nobox, Mmp14, Abcg2, Stat5a, Odad3, Adam32, Agt, Wnt2b, Atrx, Safb2, Gata1, Six4, Sf1, Rad21l, Bcl2, Rara, Arid4b, Tex19.1, Fancg, Plekha1, Pgr, Dmc1, Adgrg1, Bmp4,
Crkl, Ube3a, Oas1d, Amh, Adam2, Sfrp2, Vgf, Immp2l, Bcl2l11, Zfx, Bcl2l1, Sfrp1, Wt1, Tesc, Qsox2, Insr, Cftr, Cbl, Map7, Hmga2, Arid4a, Sohlh2, Fancf, Ncoa1, Asmt,
Esr1, Nr5a1, Brip1, Tiparp, Serpinb6a, Src, Cga, Adrm1, Acvr2a, Scx, Ccnd1, Nr3c1, Adamts1, Wnt4, Mmp19, Nkx2-1, Cyp19a1, Nr2f2, Eif2b5, Zfpm2, Mamld1, Adam18, Tex11, Fst, Myh9,
Sohlh1, Ago4, Gata6, Lep, Eif2s3y, Idh1, Notch1, Fgf9, Cebpb, Nkx3-1, Nup107, Lsm14b, Tnfaip6, Foxo3, Lfng, Edn2, Inha, Sod1, Bcas2, Jmjd1c, Fancb
